# CDS2

Organism: Homo sapiens
Source: miEAA, miRTarBase mature

microRNAs (30):
- hsa-miR-7704
- hsa-miR-3662
- hsa-miR-150-5p
- hsa-miR-6832-3p
- hsa-miR-3909
- hsa-miR-320a-3p
- hsa-miR-15b-5p
- hsa-miR-432-3p
- hsa-miR-494-3p
- hsa-miR-198
- hsa-miR-195-5p
- hsa-miR-1227-3p
- hsa-miR-627-3p
- hsa-miR-6749-3p
- hsa-miR-2355-3p
- hsa-miR-520a-5p
- hsa-miR-4517
- hsa-miR-484
- hsa-miR-6742-5p
- hsa-miR-676-3p
- hsa-miR-525-5p
- hsa-miR-615-5p
- hsa-miR-4795-5p
- hsa-miR-365a-3p
- hsa-miR-16-5p
- hsa-miR-365b-3p
- hsa-miR-3137
- hsa-miR-1296-3p
- hsa-miR-15a-5p
- hsa-miR-6852-3p
